DisGeNET
Organism: Homo sapiens
Source: Enrichr
Each entry lists genes associated with a disease.

MYBPC3, MYL2, TNNT2, TPM1, TNNI3, MYH6, MYH7 (Obstructive asymmetric septal hypertrophy)
STXBP1, GABRA1, SCN9A, SCN1A, PCDH19, SCN2A, GABRG2, SCN1B (Obtundation status)
IL4, CSF1, BGLAP, PTGER3, HLA-DQB1, SERPINH1, HLA-DRB1, RBM45 (Ocular Cicatricial Pemphigoid)
CSF3, IL6, IFNA2, OXT, GNRH1 (Ocular Headache)
MREG, SLC24A5, GPR143, APEX1, TBL1X, SHROOM2, TBL1Y, CLCN4 (Ocular albinism, type I)
OCA2, MC1R, TYRP1, SLC45A2, HTC2, TYR (Oculocutaneous albinism type 2)
COL25A1, CHN1, TRPV4, MAFB, PLEC, MYMK (Oculomotor Nerve Paralysis)
PPARA, PLA2G2D, LTB, LTA4H, MPO, RPS3 (Oedema auricular)
ACTB, ACE, NPPA, AGTR1, POTEF, APOE, REN (Old myocardial infarction)
EDNRB, EDN3, ANOS1, PIGA, SOX10, MKS1 (Olfactory lobe agenesis)
IDH1, GDNF, HEY1, IDH2, DTX1, GFOD3P, HES1 (Oligodendroblastoma)
RTL1, CD274, MLANA, BW54, PDCD1, HLA-DRB1, RBM45 (Ophthalmia, Sympathetic)
MAPK3, OPRK1, OPRM1, TRPV1, RNASE3, RAF1 (Opioid withdrawal)
CES1, TTC9, PENK, C9, BMPER, NAV3 (Opioid-Related Disorders)
BIK, MLH1, CDKN2A, CDKN2B, TP53 (Opisthorchis Viverrini-Related Cholangiocarcinoma)
CLCN7, TCIRG1, TNFSF11, SNX10, NME1 (Opsoclonus)
POMC, MYCN, CCL22, CCL17, CCR4, GPI, KCTD7 (Opsoclonus-Myoclonus Syndrome)
BECN1, NOTCH3, IFNA2, NOS3, MTHFR, GP1BA, MT-ND1, MT-ND4 (Optic Neuropathy, Ischemic)
PEX5, B4GAT1, MITF, BRAF, PEX2, TYR, PAX2 (Optic nerve dysplasia)
CD2AP, MTR, HLA-DPB1, PLA2G7, AQP4, HLA-DRB1, RBM45 (Opticospinal Multiple Sclerosis)
PENK, PPP1R1B, HTR2A, OPRM1, DRD2, CP, PDYN (Oral Dyskinesia)
IL10, IL6, ANGPT1, SERPINE1, LBP, LTA, AGER, TLR4 (Organ dysfunction syndrome)
CYP17A1, GRIA3, GRIA1, CYP2D6, PRL, GRIK2 (Orgasmic Disorder)
KMT2B, COL6A3, SLC39A14, C19orf12, THAP1, COASY (Oromandibular dystonia)
CDKN2A, HLA-DQB1, MET, BRAF, ATR, NDRG1, HLA-DQA1, HLA-DRB1 (Oropharyngeal Neoplasms)
TLR2, BCR, CASP12, CLEC7A, ATG16L1, TIRAP, IRGM, TLR4 (Oropharyngeal candidiasis)
ASS1, SLC7A7, ARG1, ASL, UMPS (Orotic aciduria)
CSF3, IL6, IFNA2, OXT, GNRH1 (Orthostatic Headache)
TTR, LEP, LMNB1, LEPR, B2M (Orthostatic hypotension due to autonomic dysfunction)
FUS, CREB3L2, PHF1, EP400, MUC4 (Ossifying fibromyxoid tumor)
VDR, NPPA, SOST, CCN4, CDA (Osteoarthritis, Spine)
CBR1, HPGD, BGLAP, SLCO2A1, GAST (Osteoarthropathy, Primary Hypertrophic)
PTHLH, PTH, ALB, IGF1, ESR1 (Osteoblastic Osteosarcoma)
COL1A2, COL2A1, COL1A1, SMPD3, CRTAP, IL31RA, PPIB, P3H1 (Osteogenesis imperfecta, dominant perinatal lethal)
TNFRSF12A, C20orf181, SERPINE1, FGFR1, CCL2, FGFR3, FGFR2 (Osteoglophonic dwarfism)
NR5A1, PSMC3IP, NUP107, FSHR, BMP15, SPIDR, RUNX2 (Osteoporosis of vertebrae)
PTH, FGF19, GSTP1, TCIRG1, LRP5, SOST, INPPL1, LDLR (Osteoporosis with pseudoglioma)
KL, BLOC1S6, FUT8, JUN, ITGB6, MUS81, FBN1, TLR4 (Other emphysema)
MT2A, MT1A, ERBB4, ERBB2, ERBB3, NPY, NRG1, MT3 (Other lesions of median nerve)
TNNT2, TNNI3, FLNC, KIF20A, MYPN (Other restrictive cardiomyopathy)
